Organism: Homo sapiens
Source: Probes & Drugs

Targets (4):
- ALDH1A1 (aldehyde dehydrogenase 1 family member A1): biochemical pActivity 4.5
- CYP1A2 (cytochrome P450 family 1 subfamily A member 2): biochemical pActivity 5.8
- HTT (huntingtin): biochemical pActivity 5.9
- KDM4E (lysine demethylase 4E): biochemical pActivity 4.6

Compound: WAY-388364
